negative regulation of calcineurin-NFAT signaling cascade
Sus scrofa, Gene Ontology annotations

Any process that stops, prevents, or reduces the frequency, rate or extent of the calcineurin-NFAT signaling cascade.

Identifier: GO:0070885
Synonyms: down regulation of calcineurin-NFAT signaling cascade; down-regulation of calcineurin-NFAT signaling cascade; downregulation of calcineurin-NFAT signaling cascade; negative regulation of calcineurin-NFAT signalling cascade
Parent terms: is a regulation of calcineurin-NFAT signaling cascade; is a negative regulation of calcineurin-mediated signaling
Regulates: negatively regulates calcineurin-NFAT signaling cascade
Aspect: biological process
Evidence codes: IBA biological aspect of ancestor; IEA electronic annotation

Genes annotated directly (1):
- FHL2 (four and a half LIM domains 2): involved in, IBA

Genes annotated directly: involved in, IEA (7):
- ACTN3 (actinin alpha 3)
- ATP2B4 (ATPase plasma membrane Ca2+ transporting 4)
- DYRK2 (dual specificity tyrosine phosphorylation regulated kinase 2)
- HOMER2 (homer scaffold protein 2)
- HOMER3 (homer scaffold protein 3)
- MYOZ1 (myozenin 1)
- RCAN1 (regulator of calcineurin 1)
